Organism: Homo sapiens
Source: Harmonizome dataset Pathway Commons Protein-Protein Interactions
Set type: interacting protein
Association: protein-protein associations from low-throughput or high-throughput protein-protein interaction data
Measurement: association by data aggregation

Genes (2377):
RPS3, FN1, IK, FAM186B, RAB1A, LAD1, ZC3H15, COPE, THRAP3, DEK, MRPS15, RPL24, NEK1, PDLIM7, CDKN2AIP, KCNAB1, COMT, SRSF4, STK38L, RANGAP1, TUT4, WDR36, FLG2, SNRPD1, SMAD3,
SUPT5H, MRPS27, APOBEC3B, H2AC7, NUDT21, DHX38, NUP133, TRIM21, ARHGAP32, NQO1, CENPE, UBR5, AURKB, EPS15L1, GPI, MDH2, DDX19A, P4HB, SCO2, CANX, CTCF, MYL12A, SAFB2, RPS6KB2, RFC5,
YWHAB, ARL8B, SLC7A5, MYO6, NDUFA5, HLA-B, EPRS1, CLNS1A, ACSL1, MIDEAS, DNAJC7, MLLT11, TNK1, MLH1, VAPA, UBE2C, RAC1, CSTB, MARK4, SPCS1, SPR, H4C6, SRM, PTCD3, PSMC3,
EEF1D, EPB41L1, PRRC2A, POLR2H, DHRS7B, MCCC2, RPS14, PRRC2C, HSDL2, MEMO1, CALM1, TUBG1, H1-2, ZYX, ORC2, IGHG2, RCC2, CSNK2A1, NEXN, HMGB1, MTHFD2, MAPK8, ACTG2, UBL4A, PGD,
PSMB5, GAR1, GABARAPL2, XRN2, DHX36, DHCR24, AHSA1, GCDH, MAPKAPK2, HNF4A, NCAPG, HBE1, SCCPDH, POLR3D, CTNND1, PFN2, TEFM, PPIE, MRPS31, GULP1, MRPL19, CHD3, SGK1, UBE2N, MICU2,
MKI67, LETM2, BUB1, STON2, VAMP3, KRT3, AZI2, SEC22B, LAMA5, CDC27, RUVBL1, GRB7, U2SURP, MRPS16, EXOSC6, DYNC1LI1, MAGED2, YWHAH, DSP, ANXA6, CDK9, TAGLN2, SLC37A4, IGHM, PARVA,
NOB1, TP53, EIF3I, NOP10, PYCR3, MRPL12, ACACA, TANK, YBEY, RPL8, EIF3D, ACTN1, ACTBL2, LARP1, BZW2, RAD23A, PUS1, WDR77, NOP9, NAPA, POLR1A, RRBP1, ARRB2, PPP2R1A, LSM6,
HIP1, RPLP2, EIF3F, H2BC9, RPL5, SDF2L1, SEC11C, PAN2, RPS4Y2, EXOSC4, PNKD, IMPDH2, HARS1, WDR11, ATXN2L, ACTG1, MRPS9, POP4, ATP5PD, DIAPH1, TGM3, TUBB1, LGALS3BP, ACSL3, PAICS,
DIMT1, HAX1, RAC2, GCN1, PIP, PCM1, SRRT, POLR2E, CASC3, ABCF1, GTPBP10, NOP53, RTCA, TPI1, MCCC1, IGF2BP2, HSPA9, DDX3Y, ARG1, TMEM33, IFIH1, TOMM70, XPOT, CBR1, TRA2A,
CSTA, RBM4, RDX, CDC42, HEBP1, MICU1, MOGS, NHERF2, DNAJB12, DKC1, RAN, VAC14, RCBTB1, EXOC2, A2M, GTF2E2, ACSL5, ATG16L1, YARS1, STK3, DDX39B, XPO5, SPINDOC, CYFIP2, ALDH2,
RPS4Y1, TCERG1, CLN6, HNRNPH2, HNRNPLL, VAV2, WDR18, SPAG5, MYL6B, EIF1B, RPS21, MYH14, SMCHD1, RING1, S100A7, PPT2, POLR1B, SMARCAD1, KRT14, PLCD3, RNF2, STAT5B, NOP2, PLOD3, RECQL,
NOP58, GPC6, DOCK7, SREK1, BUD23, SCRIB, NDUFS2, GTPBP4, HSPA6, WDFY3, AP2S1, PPP2CB, ACADM, UBD, F7, RPL18, SMARCB1, SPECC1L, PARP4, GEMIN5, EIF6, EXOSC5, LMO7, PES1, HNRNPK,
SRSF2, LMAN2, PSMD13, PLA1A, GARS1, H2AC19, NDUFS7, RPS6, PLK1, POLR1F, THOC6, ANXA4, HUWE1, MSH6, FYTTD1, SERPINH1, YWHAE, IKBKE, MRPL41, SRSF11, NFKB1, TRAFD1, HNRNPA3, KRT15, TUBB2B,
KPNA1, SERPINB12, HADHA, CALML5, RALY, MAP1A, GTF3C5, RBBP5, SRPK2, KDM1A, NUP205, PXN, AGO3, PDPK1, RAB21, CLPB, ESF1, YWHAQ, GRSF1, DGKZ, FAM120A, ELOB, CYB5B, GPRC5A, RAB11FIP5,
ABCE1, KRT31, PDHB, BMP2K, HSPD1, HSPB1, TFRC, CLINT1, SETX, PRPF39, ZNF346, HBS1L, ANKFY1, FSCN1, SCYL2, KRT13, PSPC1, RAB35, RRP1, HSPA1B, CDC73, ARAP1, MAT2A, EHD4, NOC3L,
LMNA, ARR3, PTK2B, TSLIG3C, YWHAZ, VPS33B, PABPC4, PSMC5, DHX15, CYP4Z2P, EEFSEC, CDK11A, ATP5F1C, PRKAG2, RPS20, IQSEC1, NAT10, RBM12B, ADD1, PLOD1, RPS15, CCT3, RFC3, NCOR2, BZW1,
CAPZA2, H2AC4, NELFE, DBR1, ALDOC, GNL2, TBC1D4, ARPC1A, RPL17, SNW1, KRT6C, CDK19, COQ8A, PSMD11, RAB7A, CFL1, NUP107, CARM1, SEH1L, LAMB2, SF3B5, TMC1, PELP1, EIF2B4, TAOK1,
H2BC18, NUP155, RHBDD2, CUL4B, RASSF5, MRM1, H2BC11, OSGEP, TMEM160, PDXK, ATR, H2BC3, UPF2, CDC5L, SFXN1, SEC24C, MTA2, COPB2, RARS1, DECR2, CACYBP, TRUB1, DNAJB1, SQSTM1, C1QBP,
SNRNP27, PLEC, EIF2S3, POLR1G, HIP1R, GEMIN4, STIP1, EZR, BSG, F8, CAPZA1, AFG3L2, SF3B2, DTYMK, SRSF6, RO60, NCCRP1, POLRMT, NSUN5, NKRF, SRSF3, DSG1, ZNF512B, ALYREF, DDX41,
TMX1, IPO7, ERBIN, CAMK2D, RPL13AP3, PRPF31, LMNB1, PDCD6IP, LUC7L, PRH2, PYCR1, ADAMTSL4, TFAM, EPHX1, MRPS17, PSMC4, DDOST, PCMT1, CCT8, TNPO1, AIMP1, TM9SF4, NFX1, SART3, PSMA3,
RPL22, PYGB, NELFA, RAB39A, TUBGCP4, RPL38, MCM7, MRPL40, ZC3H13, SUCLA2, CYCS, SND1, NUCLEOLIN, NTPCR, UHRF1, LMAN1, TMEM109, GNB3, PWP1, YTHDF3, GNB2, KTN1, S100A8, STK38, HEXIM2,
CRNKL1, LMBR1, DGKE, AP3B1, PSIP1, LSM7, HLA-C, MYO15B, MED25, ACTR6, DNAAF4, RPF2, CELF1, FOXK1, MED17, KDELR2, PNN, SDCBP, HDLBP, MARCKS, S1PR5, MSN, SRP72, TTI1, PEG3,
SRRM1, MAP2K7, NSMAF, ATG4B, TOP2A, SSRP1, KHSRP, RASSF1, MAP4K4, VCP, KBTBD6, HAT1, ZNF676, PRKAG1, PSMD12, ATXN10, ARF4, DDX55, C19orf53, API5, CPSF4, DDX19B, STRBP, MYO3B, TIMM10,
STK33, IQGAP3, NUF2, RPL36AL, PNP, SEC24B, NDUFS1, SERPINB4, UBAP2L, FER, CLTC, NEDD4, ASNS, ARCN1, NCAPD2, TUBGCP3, PCCA, MAGED1, NAT1, PRKAA1, RPL6, PHB1, GSN, VAT1, PRPF4,
RPN1, NKTR, PPP6C, YLPM1, DGKH, WDR6, DUS3L, EXOC3, PLS3, MATR3, NIPSNAP2, LTV1, RAB10, FHOD1, C18orf32, DAD1, PSMB1, CKAP5, PSMA2, TCOF1, SMC1A, RBBP6, TPR, SYNPO, CCDC85C,
INTS12, PPL, TRA2B, VRK1, RPS15A, POLR2B, SPCS2, DDX21, ARPC5L, LLGL1, MED26, MAPRE1, PYGL, RPL23A, QKI, BCKDHA, WDR26, EIF2AK2, HNRNPDL, KCNH2, DDX6, GTF3C3, RPS25, H1-1, ATP5F1A,
TBL1XR1, ORC3, FAR1, DNM1L, ANLN, HNRNPD, WAPL, TBCD, SSR4, CDC42EP1, DDX39A, ZNF510, LIMA1, UACA, NAA38, KIF2C, DST, EXOSC1, MRPS7, ARHGEF1, NCOR1, RBM15, HNRNPA1L2, PSMA6, HNRNPR,
HK1, RBMXL2, AP2M1, TF, CHEK1, TUBB4A, DIDO1, POLR2A, GTPBP1, RBM34, MAP3K1, CAPN1, MRPS23, CORO1B, PARP1, RAVER1, HERC5, ATP5MK, KRT17, TTC9C, CCDC124, SDHA, STBD1, DOCK2, CHERP,
UBC, MTDH, H2BC21, FUBP1, MBD3, MYO1A, APOB, MRPS28, TP53BP1, FAM162A, IFI16, SNRPC, ESRP2, CYB5R3, RPL28, PTBP1, OSBPL8, HNRNPH1, SRSF8, CRKL, TBC1D15, NENF, SMU1, MED27, ACTR1A,
SYNCRIP, IRS4, CDK4, ARHGAP21, CMSS1, PIK3C2A, DCD, ARSB, GOLGB1, MRPL15, CSE1L, RPTN, PBXIP1, PAFAH1B3, SF3B4, MYCBP2, NAA15, EHD1, MYO1D, NARS1, EEF1A1P5, UNC80, H3C15, PUM2, ANK2,
ANXA2, SRP54, LANCL1, SNRPE, EIF4H, TUFM, GAPDH, MLKL, EIF4A1, HSP90AA2P, KRT7, ALG1, DPF2, MARCKSL1, VTN, NAP1L1, DOK1, PKN2, PFKM, SRSF1, SLC25A10, MED24, CHMP2A, GRB2, CPNE8,
GMFB, THBS1, GMDS, SACS, SLC1A5, SMARCE1, HMGA1, NIBAN2, THEM6, MAIP1, SNRNP40, AMPD1, TARS1, MTFMT, SVIL, MELK, HNRNPUL2, S100A11, DIS3, HTATSF1, TOP1, TBKBP1, SYMPK, MMS19, LRPPRC,
BLVRB, CSNK2B, RBM19, FUBP3, PIN1, WDR45B, LRRC47, MRPL18, DHX16, DDX18, CBLB, RPL19, TIMMDC1, MARK1, NUDT16L1, STT3A, PAK1, SDC3, FARP1, MAGOH, FANCI, RPL34, HMGB3, NLRX1, DDX5,
ZCCHC8, LETM1, PRKCSH, PRPF3, TUBB3, USF2, ZC3H4, ACAT1, MRPL11, CHUK, STXBP5, RNMT, H3-4, HADHB, TFG, DDX28, PTBP3, EXOC7, RNF149, THUMPD1, MSH2, PCF11, BUB1B, DSG4, TUBA1B,
AIMP2, LARP4B, GMPS, PRKAA2, ANP32A, MAP4, RBM27, TRIM41, RPL7, PCNA, H2AJ, STT3B, TARS2, TRIM28, RPL30, FLOT1, CALD1, EIF3K, RAI14, SYNJ2BP, DHCR7, SSR3, GART, ACTA2, ZBTB4,
ZNF326, TOMM34, PSMD9, PRDX3, TRIP13, STXBP3, SNRPB2, SNUPN, UBE3C, CDSN, CPSF6, SPECC1, SERPINB2, MED13L, EMD, AQR, POLR1E, CPT2, HK2, DDX27, MAP1S, CHCHD1, AP2A1, EPPK1, SLC39A7,
CCT4, SEC23B, AGO1, NUP93, RUVBL2, COL8A1, NARS2, FERMT1, CAPG, DAP3, KRT35, TRAP1, MRPL16, MARK3, MED8, CCM2L, FLNB, NSDHL, GNAI3, ELOC, PFKL, CAPNS1, RAB14, DAZAP1, KRT8,
MRPS2, PGRMC2, SUGT1, HSPA12A, RAB5C, EIF3B, ECPAS, TRMT112, RPS2, CBR3, GABARAPL1, AKAP8L, ARHGEF6, PRKCD, ATP5PO, CDC40, KRT76, FDFT1, TRIM45, RPS27, H2BC7, HEXIM1, SLC1A3, NOMO1, HSPA4L,
LAGE3, APEX1, CDK1, HNRNPA1, ASAH1, RPS8, NIP7, TUBB, VPS13D, DMD, H3-3A, ALB, DNAJC13, SLC25A11, CLTB, CDC16, SARS1, BOLA2, KTI12, ACTN4, RGS3, SNRPA, ANAPC1, TBC1D2B, PPP2R1B,
RTCB, RFC1, PRKRA, HARS2, UBA5, DDX24, SEC11A, SPIN1, DNAJA4, GOLGA7, KRT6B, RAB3GAP2, ROCK2, SERPINB3, METTL18, YAE1, DDX23, TSLIG3A, SNRPB, PIGK, EIF2S1, BUB3, SMAD4, MYO1B, LUC7L2,
MRPL43, TNS2, EIF2AK4, SERPINB13, ZFR, GIGYF1, PSMD3, YWHAG, FYCO1, TFB2M, PECR, ATG3, RPS7, CPSF3, EML4, DDX54, POLE, MED14, YTHDF2, DPM3, PRKAB1, CYFIP1, BACH2, KYAT3, VPS4A,
CDC23, MED9, RBM42, KIDINS220, TPM1, PAXIP1, JUP, NUP188, SMARCC1, TENM3, NPLOC4, U2AF1, S100A9, PUF60, PRPF40A, SAMHD1, CUL3, CD2AP, PRPH, LSM14A, ANP32B, HNRNPC, MRPL9, LSM3, ARF1,
SLC25A21, NDUFA13, HS2ST1, B3GNT1, YBX3, NOMO2, PPM1A, COPS5, SEPTIN9, HNRNPA2B1, SNRPD2, BCAR3, CLIC1, RPL12, RAB11A, FIP1L1, CSTF3, STK4, GPKOW, PDIA4, KRT24, GPC4, DSC2, WDR5, SEC31B,
MRPL48, PCBP2, PLRG1, NUP210, SV2A, PPIL1, PTCH2, CHCHD3, DNAJA2, CWC22, NDUFA8, SLC27A2, AAMP, TNRC6B, PSMB6, ARPC3, UCK2, ASF1A, SEPTIN7, ATP9A, YTHDC2, RAD18, RAB6A, RPL36, GP1BB,
RPL7L1, EIF4G3, RACK1, ARFGEF2, PRPF6, NUP153, CAMK2G, KRT82, CBX3, RANBP1, MTPN, WRNIP1, SHC1, ABLIM3, ITPR3, GDPD1, PRKCI, MYL4, DDX3X, DHRS7, PPP1R10, PRPF8, RPS5, SRRM2, PJA1,
SFN, RPL10A, SUMO3, PSMB2, SLC2A1, DOCK9, DDX1, RRP1B, AFDN, PSMC2, CSTF1, KRT73, TYMS, HTRA1, AP3D1, RPL13, CUL2, RPL21, UBE2M, PKP3, NDRG1, G3BP2, UBE2S, RSL1D1, PEF1,
STK10, RPL15, SUPT16H, RPL32, TBK1, EPDR1, ENO2, ABHD12, TAF12, KARS1, SMC4, ALDH8A1, EEA1, NFIC, GID8, QARS, TSR2, POLDIP2, SRSF12, PNPLA6, RPS11, CPNE1, HSP90AA1, EEF1B2, RPLP0,
EIF5B, SGPL1, RPP38, RPS12, IQGAP1, KEAP1, LSM14B, DDX20, BABAM1, PSMC6, AGPS, EFTUD2, FAU, HSPH1, DHRS2, GATAD2A, SOX15, RPS6KA6, SMNDC1, ZRANB2, MVP, POLR3A, SRPRA, UFL1, EXOSC9,
VARS2, SMAD2, RAB4A, EIF3H, COPA, POTEF, TUBB6, MAD2L1, LUZP1, CAT, BCL7C, ERLIN1, NCLN, SAFB, NCAPH, AARS1, PGK1, ATP5F1B, LEO1, RBM14, LEMD3, CLTA, RPL11, ATG7, NUDC,
UBE2NL, SMARCD1, MBNL1, LIN28B, DBN1, LRWD1, INTS13, NSUN2, EIF4B, NAP1L4, PPIH, U2AF2, CDK2, GNB4, IMMT, EIF4G1, PRPF19, DLAT, CCNB1, CCNT1, NBN, NOA1, TTK, ABLIM1, PBRM1,
VCAM1, KRT77, UCHL5, ATG5, SYK, ARPC5, LGMN, THOC1, CLP1, SF3A3, ZC3HAV1, SRPRB, PIK3R4, MED15, MPP2, DHX57, H2BC17, TEX10, ACTA1, RBM22, ENO1, SPTLC2, RPN2, STAT1, SLC25A19,
BYSL, MOV10, ACOT8, TMED10, MARK2, LUC7L3, TECR, TUBA1A, HNRNPM, PRDX1, AKAP8, MGME1, TOMM22, NCOA7, AP1B1, MAP7D1, TAB1, FARSA, ITGA4, PELO, PPP1CB, POLR2I, EPB41L5, PSMD1, FBL,
IMP3, PGM3, SEC24A, RAB2A, RBM3, DGAT2L7P, SEC23A, RPS27L, TOR1AIP1, ATP2B4, NDUFS3, S100A16, COPG2, RAP1B, HSD17B12, GRK5, PRKAR2A, RCC1, HBA2, SNX3, SON, UTRN, PPM1B, TSLIG2, MCM5,
BRIX1, RFT1, LYPLAL1, YME1L1, NDUFAF4, KIF21A, OAT, SUMO1, RPS17, RPL10L, FERMT3, CERS1, RPL10, NAA10, DYNC1LI2, RAE1, DNAJB11, STOM, KPNB1, ERI1, HYOU1, DDX56, COXFA4, MPHOSPH10, TTN,
DNAH2, BLM, DNAJC11, CIZ1, RBM8A, PTPN23, IRGQ, GATAD2B, SRSF10, H2AC25, METTL13, CCDC9, H2BC5, MRPS18B, NONO, IQGAP2, METTL16, DNAH1, GTF2I, MRPS26, FNIP1, TUBB2A, PCBD1, PYM1, ATP6V1G2,
DDX46, H1-0, LRRFIP2, NUP214, MTHFD1L, H2BC13, CCT2, DRG1, CALCOCO2, PHGDH, SLX9, EIF1AX, ACTR1B, KRT33B, SRSF9, IRAK1, ERLIN2, NDC80, MTREX, CLTCL1, PPID, SYNE1, AFG2A, RAP2B, POLD1,
SMC2, ITSN2, DDX47, KIF11, DYRK1A, H2AZ2, ACTL6A, LSM2, ATP5MG, DDX50, NSF, LGALS7B, SNRNP70, CNN3, LSM1, PKM, GOLGA2, SUMO2, DDX42, INTS3, DEPDC7, PIP4K2A, SF1, HNRNPH3, SAG,
ETF1, NEDD1, DOK7, RBM4B, COPS6, AUH, PRKACA, RANBP6, RBM39, RPS29, MCM2, TGM1, TRMT6, ITGB1, XAB2, LIMS1, UGDH, SRI, CLPP, WDR33, SLC25A12, CHCHD6, S100A6, ADRM1, GTF3C6,
MICOS13, NMT1, PUM1, EHHADH, RPSA, COPG1, BAG2, ANXA1, PPP2R5C, FLCN, ARFGEF1, PAK4, KIF27, SCFD1, PEG10, GPAT4, SRP14, ATP2A2, HDAC1, GRWD1, TMEM161A, RPS6KA1, PURA, DLD, POP1,
NME1, CHD4, HIGD1A, PABPC1, IQCB1, DIAPH3, LBR, GTF3C2, POLR1C, UBA52, GNA14, ATP5F1D, TSN, CAPZB, EIF3M, PIK3R2, GSTK1, EMG1, NCOA5, PPP1CC, GTF3C1, NOMO3, RAB5B, ATM, PRMT1,
GUCY2F, WIZ, LDHA, KRT6A, TIAL1, YBX1, PSMC1, EEF1A2, MAGOHB, GTF2B, COX4I1, KHDRBS1, PSMD5, PSME3, AHNAK, XPO6, VDAC1, STAT3, ATRX, KCTD12, H1-3, CHD8, HEATR1, TNPO2, STUB1,
ZC3H11A, WDR1, AGO2, MYH10, ACOX1, CTNNA1, PAWR, PRKAB2, CFL2, PTGS2, EP400, XPO1, APBB1IP, CDIPT, SET, MYL6, PACS1, MRPL22, PKP1, CTPS1, LYAR, PRDX2, SFPQ, CHLSN, PSMA5,
MED29, LYPLA2, PPP2CA, NFATC2IP, DPM1, IPO5, SF3B3, GLA, TAOK2, M6PR, SACM1L, PSMD6, H1-5, PFKFB3, SIK1, HNRNPU, ACO2, AGK, SRP68, CSN2, PPP2R2B, TM9SF2, EPN1, ATP1A1, SMARCC2,
ATAD3A, LPCAT1, PDF, COA6, ZCCHC3, LDLRAP1, ST13, RPP30, KRTCAP2, PSMA1, KRT16, RPS19, CPSF1, SEC61A1, RPS6KA3, PRKCZ, TUBA4A, H2AC1, NSUN4, GTF2E1, SRP9, H2BC12L, TIMM23, LRCH1, GMPPA,
KRT4, HSPA8, PTGES2, PCCB, HSPE1, ASPH, SLC16A1, H2AC12, FLNC, EPB41L2, SENP3, MED16, DNM2, HDAC2, ADAR, CAND1, ARHGEF7, CAMKK2, SIK2, ATP1B3, PRKCA, SERBP1, HACD3, PDHA1, IRS1,
SLC4A5, IST1, MORF4L2, TAF15, AGBL1, CSNK1D, LAS1L, MYBBP1A, NQO2, DDB1, EIF3C, CWC15, RPS6KA4, PPP1R9B, NIPBL, AFG2B, COBLL1, RPL26, RIF1, RPL27, PGAM2, SSR1, MCM6, RIOK1, SKP1,
TMOD3, ERP44, HKDC1, SLC25A6, PPP2R5E, DOCK1, EXOSC2, MYO18A, IGF2BP1, BAZ1A, H3C2, DCTN2, SPIN3, LUZP2, TUBA3E, RAB15, INTS1, TTBK2, BRD8, SLC25A1, IPO9, KRT5, HNRNPUL1, ACTB, SIK3,
DMAP1, POFUT2, FUS, HSD17B10, EIF4G2, VAV3, PTRH2, SSBP1, TRIM25, WASF2, NPM1, ATP1A2, RPL37A, GSTM3, EXOC4, KRT19, THOC2, SUB1, ZNG1F, LIN7A, CHD1L, FAF2, RBM26, RPL4, UBE2L3,
TRIM56, NR2F2, ATP5MF, XRCC5, ACTR3, LARP4, GLRX3, RACGAP1, AHCY, POTEE, KRT10, NACA, DAPK3, CCT7, CTTN, AP1G2, MACROH2A1, KRT80, ABCF3, MTX1, PSTPIP1, PTPN1, PIM1, PRKDC, UQCRC1,
VSIG8, WWP2, VDAC2, GSK3A, EEF1A1, CLCC1, UTP18, SMN2, LAMP1, SEC61B, HNRNPCL1, AZGP1, PUS7, HRNR, ALDH3A2, RAB33B, HBG1, MORF4L1, NUMA1, ZFP91, PPP6R3, LONP1, A1CF, TUBGCP2, ANKRD17,
EXOSC10, MON2, VCL, POLDIP3, ARRB1, NOC4L, NUAK1, CTSD, CHTOP, MAD1L1, ERH, HELLS, MED13, H2BC14, GYS1, EIF4E, GANAB, TRMT61A, POF1B, DHX9, KLHDC2, MAP2K2, CTSA, H2BC12, ARPC2,
RCN2, GYG1, CIRBP, NUP88, HSP90B1, MAP1LC3A, EEF2, VIM, CAVIN3, RPL27A, MTA1, SF3B1, TUBB4B, SLC25A33, MRPL58, NDUFA2, INPPL1, RAD23B, IPO8, DARS1, EED, RAMAC, ABCD3, SURF4, VARS1,
HSPA7, TBL2, FASN, NACC1, SPCS3, GRPEL1, NUMB, NOM1, KRT1, TRIP12, EIF2S2, MLEC, HSP90AB2P, GLUD1, H1-4, NDUFAF3, GSTP1, DYNC1H1, UBTF, MRPS11, GUF1, ARPC4, SART1, COPS3, CCNC,
FTSJ3, CUL1, DNMT1, POLR3C, CCT6A, RBBP7, KRT85, HMGB2, STAT2, INA, KRT27, UPF1, EEF1E1, RBM10, CAVIN1, RPL13A, MCM3, ZBTB1, GNL3, RPS19BP1, UTP3, RPS23, EPS8L2, RPS26, CCT5,
SQOR, RTN4, STMN1, TSLIG3B, PHB2, IDS, TMPO, EIF4A3, SACK1G, TFPI, TMEM214, GNPAT, RRS1, EIF5A2, RPL23, FBXO22, MRPS12, SLC25A3, EEF1G, PICALM, EBNA1BP2, RBBP4, DCAF7, WBP2, FXR1,
TIA1, SNRPF, PPP1R12A, UBB, CDH2, PRP4K, GSTM1, NR2C2, OPA1, RDH13, CCDC59, TNK2, RPS16, RPS24, NIPSNAP1, SNRPA1, RAD21, SDF4, MTHFD1, C8orf33, LACTB, CAD, EGFR, KLB, NELFB,
CEPT1, SNRNP200, ADNP, CUL5, DCTN1, MSH5, USP7, TP63, NELFCD, CKB, SCAMP3, DUT, RPS9, CMAS, RBM28, MAP3K14, IARS1, ALDH1B1, CSK, SRSF5, FOXK2, STOML2, CSDE1, CDC42BPB, SHOC2,
PRDX6, SCIN, MYO1C, OLA1, NOLC1, RPS4X, KMT2D, LRRC59, HNRNPL, RPS10, DNAJA1, ATIC, RPS28, RBM17, NCAPD3, FKBP8, PHF5A, PNO1, TSG101, CDK7, LRRK2, MLF2, CENPV, ME2, CEP250,
DICER1, DGKG, RPL31, CWF19L1, HSPBP1, SLC25A4, OXSR1, NOC2L, LZTR1, SRSF7, MED12, DECR1, RANBP9, DENND3, LRRC15, LYZ, RNPS1, RPUSD2, C1orf116, COX5A, ALDH9A1, ATP5PF, HM13, AKAP1, TOP2B,
H2AC21, HNRNPF, ACLY, KRT9, NEK9, FKBP4, EIF3L, PARVB, CSNK1A1, SDAD1, KLHL12, CD59, ARL8A, SAP18, PSMD2, H1-10, G3BP1, PDIA3, H2AC20, CPSF2, UQCRC2, RBM15B, CKAP4, SACK1H, HECTD1,
SLC25A22, MAP1B, HIRA, HDAC5, COPRS, KRT2, PABPN1, MIF, ZFYVE9, RPL35A, CAPRIN1, ELAVL1, ACSL4, PPIA, TSR1, GOLGA4, H2BC26, BTAF1, USP39, SCAF1, FLNA, TJP2, CPNE3, PCYOX1, PTOV1,
ESR1, MAPK1, ILK, FANCD2, ASCC3, YY1, FTO, RPS13, GTF3C4, RXRB, SPTBN1, RPL7A, SLTM, SPTLC1, PRMT5, EXOSC3, UTP14A, APMAP, BMS1, ZC3H14, GABARAP, STAU1, CHMP4B, FMR1, PKN1,
C3, IGHG1, NUP160, SLC25A18, SMARCA2, ARF5, MOB1A, PPA1, KRT18, RDH11, CCAR1, RAB1B, LDHAL6A, ATAD3B, LARS1, HNRNPAB, CSNK2A2, PSMB4, NUDT1, AURKA, HSP90AB1, SLC25A5, SLC25A13, SF3A1, SSB,
PRPF38B, ALDOA, XRCC6, PPP3CA, ATG4A, EWSR1, MED23, TOX4, CDK12, DHX8, PTPN6, BRI3BP, DYNLL1, GAK, CNP, SUPV3L1, NOP56, TXN, BCL2L2-PABPN1, CLPTM1, TRMT2A, USP48, TMED2, RBMX, SNU13,
KIF4A, ATP5ME, CNOT1, MET, DLST, PI4KA, WASF1, SNRPG, MRE11, LGALS1, SHROOM3, PAIP2, ACOT9, FARSB, BEND5, PTPN11, DYNC1I2, POGZ, SLIRP, CLPX, MYH9, HSPA4, FASTKD2, RPL35, MAGEB2,
MTAP, TLN1, CALR, ETV6, ALKBH7, RTRAF, IGKC, ZC3HAV1L, GPATCH4, MRPS35, SMC3, APLP1, CHP1, NXF1, PUM3, PCBP1, MED20, KRT78, SMURF2, TUBA3C, HPSE, BCAS2, DYNC2H1, RPS3A, CCDC47,
RAD50, SEC31A, IGF2BP3, YTHDC1, TPM2, SPTAN1, ESYT2, COX6C, TNPO3, ALDH18A1, AUP1, RPL26L1, KIF2A, AKR7A2, GSPT1, DSC1, TIMM13, ADD3, RBM12, HBG2, USP10, NDUFB4, MPRIP, TRPV4, PGAM5,
LRRC40, CDK13, H2AC14, RPL29, GFAP, SHMT2, ROCK1, XRCC1, DDR1, POP5, SRP19, HSPA5, ILF2, MYL1, PDCD6, FEN1, MAP3K11, PIKFYVE, ECH1, BAX, CHD7, FGFBP1, PABPC3, TMED9, KIF3A,
CIP2A, PDCD10, HDAC6, AP2B1, DPY30, HNRNPA0, SOS1, PSMD4, VTA1, RANBP2, AGFG1, YES1, UNC45A, GLYR1, NCBP1, RPL14, CBS, HPRT1, MCM4, NUP37, MRPS14, TWF1, H2AX, MDN1, SMAP1,
DHX30, SLFN5, UBL5, EXOC1, KRT71, CPSF7, METTL1, PYCR2, RCOR1, ANXA7, ISG20L2, CYP2C8, ITGB4, SCAF4, PPP1CA, CCDC86, DNAH3, TCP1, CYP51A1, AAK1, SYNGR1, H2BC15, ACIN1, PPP3CB, ARID1A,
AP1G1, UBE2Q1, CSNK1A1L, BAG4, GSDME, PRDX4, VASP, DNAJC9, SRPK1, RBM45, PSMA7, BCAP31, ILF3, TMEM205, BCLAF1, CNBP, ZMPSTE24, COPB1, SMARCA4, POLR2C, DNAJC10, TIMM50, NME2, STAG1, TARDBP,
ACP1, EIF3E, FAM91A1, MRPS22, MED4, UTP23, RAB8A, DDRGK1, RPL18A, UBR4, POTEKP, EXOC5, CBL, EIF5A, KIFBP, MAGT1, SRPX, PPT1, KCTD3, DDX17, KRT75, AGRN, STRAP, CSTF2, ESYT1,
GSK3B, SAR1B, NR2F6, CORO1C, ARHGEF2, PSMA4, ACTC1, SNRPD3, CDK2AP1, SDHB, TAF9, IGHA1, ACTR2, ZNF787, CAMK1D, PFN1, PFKP, USP24, VPS35, RFC4, PEBP1, HSPA1L, PDIA6, TUBA8, NIF3L1,
HSD17B4, QPCT, SCAP, AGL, SLK, GNB1, EIF3G, RPLP1, NOP16, EPS15, TNIK, LDHB, COX17, KPNA2, RFC2, ENAH, PGRMC1, HP1BP3, LIG3, MRPS34, H2AC6, SMARCA5, MPG, TJP1, IGKV1-5,
MAP2K3, SPATS2L, H2AC13, ALKBH5, RRP12, MARS1, WDR62, RPL36A, CPT1A, ABT1, SIRT7, TUBA1C, ZNF638, FLII, NOP14, CDK3, GM2A, SLC3A2, AIFM1, RPS18, NBR1, ULK3, HLTF, EIF3A, TTC1,
MAPK14, ATP5PB

Gene set: RPL3
ribosomal protein L3. Ribosomes, the complexes that catalyze protein synthesis, consist of a small 40S subunit and a large 60S subunit. Together these subunits are composed of 4 RNA species and approximately 80 structurally distinct proteins. This gene encodes a ribosomal protein that is a component of the 60S subunit. The protein belongs to the L3P family of ribosomal proteins and it is located in the cytoplasm. The protein can bind to the HIV-1 TAR mRNA, and it has been suggested that the protein contributes to tat-mediated transactivation. This gene is co-transcribed with several small nucleolar RNA genes, which are located in several of this gene's introns. Alternate transcriptional splice variants, encoding different isoforms, have been characterized. As is typical for genes encoding ribosomal proteins, there are multiple processed pseudogenes of this gene dispersed through the genome. [provided by RefSeq, Jul 2008] (NCBI Entrez Gene Database, 6122)
Link: http://www.ncbi.nlm.nih.gov/gene/6122
